Organism: Homo sapiens
Source: Rat Genome Database disease ontology annotations
Evidence codes: IAGP association of genotype and phenotype

Genes annotated directly (1):
- UBA5 (ubiquitin like modifier activating enzyme 5): IAGP from OMIM

Disease: autosomal recessive spinocerebellar ataxia 24
An autosomal recessive cerebellar ataxia that has material basis in homozygous or compound heterozygous mutation in the UBA5 gene on chromosome 3q22.1.
Identifier: DOID:0111615
Synonyms: SCAR24
Parent terms: is a autosomal recessive cerebellar ataxia
